Relations of Homo sapiens XDH in MSigDB transcription factor motif sets, through Pathway Commons

XDH has its expression controlled by CEBPA; JUN; NF1.